GAD Gene-Disease Associations
Organism: Homo sapiens
Source: Harmonizome
Gene-disease associations curated from genetic association studies

hypersensitivity, immediate; latex hypersensitivity: IL13, IL18
  disease cluster belonging to disease group immune (Genetic Association Database)
menopause; premenstrual symptoms: ESR2
  disease cluster belonging to disease group reproduction (Genetic Association Database)
gastroesophageal reflux; hernia, hiatal: COL3A1
  disease cluster belonging to disease group unknown (Genetic Association Database)
hypercholesterolemia of hypothyroidism: LDLR
  disease cluster belonging to disease group metabolic (Genetic Association Database)
sulfasalazine: NAT2
  An azobenzene consisting of diphenyldiazene having a carboxy substituent at the 4-position, a hydroxy substituent at the 3-position and a 2-pyridylaminosulphonyl substituent at the 4'-position. (Chemical Entities of Biological Interest Ontology, CHEBI_9334)
insulin secretion: G6PC2, IRS1
  The regulated release of proinsulin from secretory granules (B granules) in the B cells of the pancreas; accompanied by cleavage of proinsulin to form mature insulin. (Gene Ontology, GO_0030073)
malaria; hypoglycemia; hyperparasitemia: PSMB9, TAP1
  disease cluster belonging to disease group infection (Genetic Association Database)
polycythemia vera: JAK2
microvascular complications: AKR1B1
  disease cluster belonging to disease group cardiovascular (Genetic Association Database)
nicotine: CYP2A6
  An N-alkylpyrrolidine that consists of N-methylpyrrolidine bearing a pyridin-3-yl substituent at position 2. It has been isolated from Nicotiana tabacum. (Chemical Entities of Biological Interest Ontology, CHEBI_18723)
asthenozoospermia; azoospermia; oligospermia: APOB, CFTR, KLHL10
  disease cluster belonging to disease group reproduction (Genetic Association Database)
hernia, inguinal; infertility, male: USP26
  disease cluster belonging to disease group unknown (Genetic Association Database)
endometriosis.: IL4, PGR
  The growth of functional endometrial tissue in anatomic sites outside the uterine body. It most often occurs in the pelvic organs. (Experimental Factor Ontology, EFO_0001065)
bee venom allergy: HLA-DQA1, HLA-DQB1, HLA-DRB1
  disease cluster belonging to disease group immune (Genetic Association Database)
carotid intimal-medial thickening: AGT
  disease cluster belonging to disease group cardiovascular (Genetic Association Database)
autism; asperger syndrome: FMR1, AFF2, TMEM185A
  disease cluster belonging to disease group psych (Genetic Association Database)
impulsive inpatients: TPH1
  disease cluster belonging to disease group psych (Genetic Association Database)
asthenozoospermia; infertility, male; oligospermia: TNF
  disease cluster belonging to disease group reproduction (Genetic Association Database)
polyarthritis: MIF
mild hyperhomocysteinaemia: MTHFR
  disease cluster belonging to disease group other (Genetic Association Database)
thiopurine: TPMT
blepharospasm: DRD5
  A focal dystonia that is characterized by the involuntary, forcible contraction of the muscles controlling eye blinks. (Human Disease Ontology, DOID_529)
postprandial syndrome: CCKAR
  disease cluster belonging to disease group other (Genetic Association Database)
hyperhomocysteinemia; meningomyelocele: MTHFR, XK
  disease cluster belonging to disease group metabolic (Genetic Association Database)
problem behaviors in youth: COMT
  disease cluster belonging to disease group unknown (Genetic Association Database)
cushing's disease: MEN1
  disease cluster belonging to disease group other (Genetic Association Database)
cholangiocarcinoma: CYP1A2, NAT1, NAT2
apolipoprotein[a] null allele: LPA
  disease cluster belonging to disease group other (Genetic Association Database)
glomerulonephritis membranous; glomerulonephritis, membranous; haematuria; hematuria; proteinuria: NPHS1
  disease cluster belonging to disease group renal (Genetic Association Database)
morphine glucuronidation: UGT2B7
  disease cluster belonging to disease group other (Genetic Association Database)
